DIGEsamples-not in WT-CIA-CIC
Homo sapiens, Enrichr library Enrichr Users Contributed Lists 2020

Set type: gene lists contributed by users
Resource: https://maayanlab.cloud/Enrichr

Genes (325):
TMEM258, NDUFB5, ATP6V0A2, IGLL1, HINT3, LAMB3, DRAP1, PSME4, PREX2, SERPINB3, MTX2, GGACT, NSUN5, FIP1L1, BCAR3, UBE2L6, MAPKAP1, SPCS3, PRKCA, QTRT1, PRKAR1B, MIS18A, GLA, TIMELESS, TMEM14B,
EIF2AK4, AKT1S1, RCN3, PDE6D, NLE1, SMIM11, TMA7B, LRBA, URI1, IKBKG, FECH, BRCC3, PPIL4, GALM, TNFAIP8, GPHN, SLC1A4, CD276, AUP1, DNASE2, RPIA, LIMS1, RPAP1, LSS, MRPL52,
IFIT3, GBE1, ENY2, SF3B5, BIRC2, NDFIP1, YME1L1, MYCBP, GRN, UBFD1, AIFM2, TGOLN2, WTAP, LYRM7, COA6, BET1, CREG1, CLK3, SUN2, ADNP, NDUFA2, RTTN, NCAPH, CHMP7, RBCK1,
PPM1F, DBT, TRMT1L, ALG2, QRSL1, SPATS2, BLOC1S6, LAMTOR3, RGS10, PIN4, HSDL1, ATG9A, RNF114, COL1A1, MICU2, NEO1, MOCOS, CRNKL1, ELP2, LEO1, TELO2, PPOX, SLC20A2, NCOA7, NDRG1,
TAF8, TIMM23B, ACSS2, CLU, PAF1, APOB, PPCDC, XTBD1, FOXRED1, TBC1D22B, CCNDBP1, PLP2, NDUFA12, ATP6V1E2, LAMTOR5, NUP85, PLCH2, CNOT2, MNAT1, PEX19, AZGP1, LAMB2, NBAS, OTUD7B, LAMA5,
DSC1, SERPINB4, TFPI, TMEM14EP, FCHO2, RAB4A, PPM1B, RETSAT, SERPINB12, ELOVL5, POLE4, TP53, DPP7, MVD, SNUPN, PPP3CA, DNAJC17, EXOC8, SDF2, MRPL17, CHAF1B, HS1BP3, CRABP2, SEL1L, FNDC3A,
ATP13A1, HSPG2, COMMD1, HELLS, MRPL10, SNX9, PPFIBP1, NUP153, AREG, SLAIN2, AP1S1, FNDC3B, LIPA, MPV17, SAMHD1, DPH5, TNFRSF10C, TOMM20, TTC9C, AKT1, BSDC1, PARN, ECSIT, DDX20, RBX1,
GSTZ1, TMEM14C, TMEM109, GCSH, ARSA, TRMT5, HMOX1, MAEA, MRPS34, CHERP, IVNS1ABP, CENPF, ISOC2, PDRG1, HMG20A, LTN1, CD70, AACS, NDUFB8, MB21D2, LRSAM1, ORC3, NUP50, ABCC4, BRAT1,
RRP12, RPP14, HOOK3, GTF2H1, PDXDC1, SFT2D2, PAM, STX18, TMCO1, RDH14, CKS2, TMEM14DP, MSRB3, ALKBH5, DNAH9, KCTD9, DYNC2H1, MEA1, NELFE, YY1, TBC1D4, RINT1, EIF2B5, COX6C, SEMA3C,
DDI2, SLC35F6, NSUN5P2, THOC6, NOM1, STX6, CALB2, UQCC1, ANTXR1, SCAMP1, DOCK7, ITM2C, ARIH2, GPATCH4, TPMT, PDXDC2P, DPY30, PREB, TRIM32, CWC15, EVPL, NDUFS7, IGLL5, ANKRD2, DTD2,
IMPA2, CDK4, ABI1, TRIM47, ASH2L, TNFRSF10A, RIF1, ENDOD1, GALNT1, WASF2, KRAS, ARID2, DHTKD1, DCUN1D5, SEC61B, YARS2, DKK1, ACAA2, HTATSF1, NGDN, GTF2E2, LDLR, ABHD11, ABCB6, IFT20,
GPAA1, DCAF8, TOR4A, RUFY1, KCMF1, ANKZF1, SLC44A1, HBS1L, CNIH4, EPG5, WRAP53, DCBLD2, TIMM23, DRG2, UBE2C, DNAJC3, DNAJB6, TNFRSF10B, KIF18A, SSU72, PKN2, MTX3, DNAJC2, GNE, VPS37B,
PIGK, UBE4A, RBMS1, GALNS, CRLF3, MXRA7, PTGDS, PI4KA, GYG1, ATRN, LPCAT4, KDELR1, PLEKHG4, UQCC3, TMA7, TRAPPC5, ZC3HC1, MED11, TRIM56, MRPS23, SCARB1, TNFRSF10D, ACOX1, BCL2L1, TRMT11
